# congenital disorder of glycosylation type IIa

Organism: Xenopus laevis
Source: Alliance of Genome Resources disease annotations
Evidence codes: IEA electronic annotation

A congenital disorder of glycosylation type II that has material basis in an autosomal recessive mutation of the MGAT2 gene on chromosome 14q21.3.

Associated genes (2):
- mgat2.L (mannosyl (alpha-1,6-)-glycoprotein beta-1,2-N-acetylglucosaminyltransferase L homeolog): implicated via orthology, IEA based on MGAT2 (Hsa)
- mgat2.S (mannosyl (alpha-1,6-)-glycoprotein beta-1,2-N-acetylglucosaminyltransferase S homeolog): implicated via orthology, IEA based on MGAT2 (Hsa)

Identifier: DOID:0070253
Synonyms: Alkuraya syndrome; carbohydrate-deficient glycoprotein syndrome, type 2; carbohydrate-deficient glycoprotein syndrome, type II; CDG2A; CDG IIA; CDGIIA
Parent terms: is a congenital disorder of glycosylation type II; is a autosomal recessive disease; is a Metabolic Bone Diseases
